Gene set: 14744790-Table1b
Species: Homo sapiens
Database: Harmonizome dataset GeneSigDB Published Gene Signatures
Study: PMID:14744790
Link: http://genesigdb.org/genesigdb/signaturedetail.jsp?signatureId=14744790-Table1b
Set type: PubMedID
Association: gene-PubMedID associations by PubMedID of publication reporting gene signature
Measurement: association by data aggregation

Genes (31):
- ARPC1A (actin related protein 2/3 complex subunit 1A)
- ARPC5 (actin related protein 2/3 complex subunit 5)
- ATP5PD (ATP synthase peripheral stalk subunit d)
- CLU (clusterin)
- CPE (carboxypeptidase E)
- CRIP2 (cysteine rich protein 2)
- CXCL12 (C-X-C motif chemokine ligand 12)
- DDB2 (damage specific DNA binding protein 2)
- DNAJA4 (DnaJ heat shock protein family (Hsp40) member A4)
- ERBB3 (erb-b2 receptor tyrosine kinase 3)
- FOS (Fos proto-oncogene, AP-1 transcription factor subunit)
- HSPA1A (heat shock protein family A (Hsp70) member 1A)
- ID2 (inhibitor of DNA binding 2)
- IGFBP5 (insulin like growth factor binding protein 5)
- ITPK1 (inositol-tetrakisphosphate 1-kinase)
- KIF22 (kinesin family member 22)
- LARGE1 (LARGE xylosyl- and glucuronyltransferase 1)
- MAP7 (microtubule associated protein 7)
- MCM7 (minichromosome maintenance complex component 7)
- MDH2 (malate dehydrogenase 2)
- NEDD9 (neural precursor cell expressed, developmentally down-regulated 9)
- NRCAM (neuronal cell adhesion molecule)
- PCCB (propionyl-CoA carboxylase subunit beta)
- PCDHA10 (protocadherin alpha 10)
- PLA2G15 (phospholipase A2 group XV)
- PTP4A1 (protein tyrosine phosphatase 4A1)
- TDG (thymine DNA glycosylase)
- UNG (uracil DNA glycosylase)
- XBP1 (X-box binding protein 1)
- YWHAG (tyrosine 3-monooxygenase/tryptophan 5-monooxygenase activation protein gamma)
- ZFP36L2 (ZFP36 like 2 zinc finger CCCH-type)
